GTF2IRD2 (GTF2I repeat domain containing 2)
Homo sapiens, ChEA3, GTEx co-expression library

Content: the 300 genes whose expression follows the factor's most closely across GTEx samples

Co-expressed genes (300):
GTF2IRD2B, SMAD4, N4BP2L2, DCAF8, EPC1, TBC1D17, SH3BP5-AS1, VEZF1, DM1-AS, DET1, KLHDC1, INPPL1, SIX5, LINC01359, RXRB, GSTM2, SENP6, KANSL3, DVL3, CAPN7, NFIC, ADHFE1, PPP6R3, IMMP2L, MTR,
ZNF784, TTC28-AS1, NPHP3, NSMCE4A, ARPC5L, NEK9, ARMCX4, ATP6V1F, UBE2Q2P1, PCMTD1, SENP7, ZNF343, SDR39U1, MLXIP, CTF1, ZFX, RERE, ZNF3, KLHDC2, ANKRD10, ZNF280D, ANAPC16, RNPC3, SCMH1, KLF3-AS1,
PRDM5, ZBED5, MAF1, GATAD1, TSHZ3, SYF2, TRMT10B, HELQ, PHF2, LUC7L2, PCIF1, GFOD3P, USP19, METAP1D, ZNF333, ADAMTS9-AS2, TSTD2, GCFC2, TOR1AIP1, HYKK, XPA, DENND6A, CNBP, PLEKHB2, ZKSCAN8,
ZC3H6, ACVR2B-AS1, MITF, FBXL12, ZNF500, ARHGAP6, C10orf143, CDPF1, NACC1, PPIA, ZNF496, SETD1B, TCF7L1, FTX, ZNF662, AFF1, PNPLA7, SVIL, TRIM45, AKAP8, ZNF559, SETBP1, MTERF2, EBF4, ZNF7,
COQ7, FOXJ2, EIF4E, THNSL2, RBPMS, SETMAR, RBMX, C8orf44, YWHAZ, BCLAF3, ANKRA2, MAML1, ARAF, TRMT13, ZNF747, ZNF181, CFL1, ZXDC, KANSL1L, VPS54, MEF2D, NR2C1, DYNLL1, LSM14A, HGSNAT,
RAP2C-AS1, MLH3, PDZRN3, BRI3BP, DORIP1, KANK2, RCOR3, ZNF33A, KDM3B, ZNF354B, BMPR1A, NME1, RPRD2, ZNF527, FYCO1, NETO2, DMD, ZNF491, AP1S1, SUN1, WBP1, RYK, AMT, UBE2G2, ATG14,
TTC23, TTC32, PI4KB, CEP95, PM20D2, EIF2D, ZBTB8A, ZKSCAN3, ZNF865, CALCOCO1, CZIB, UACA, ANAPC4, AP2S1, CREBZF, CTPS2, KATNB1, FBXL19, TIA1, CRTC3, DNAJC5, KIF2A, CWF19L2, PRPF3, CUEDC1,
ZNF577, RAD51-AS1, SLC25A38, ILF3-DT, CCDC9B, MAP3K20, ZNF514, PPP1R9B, DDX59, CCDC174, ELP2, CKMT2-AS1, PYGO1, HIPK3, ILKAP, TANC2, ZNF502, DIO3OS, FAM185A, OGFOD3, SYNPO2, EXD3, CBY1, ATP6V1A, ZNF558,
NFATC4, YWHAB, ZDHHC1, WDR45, RPS6KB1, GOLGA8R, CTDSP1, HPRT1, KMT5B, ERCC6L2, KHNYN, EPC2, TEDC2, H2AX, OSBPL9, EML2, ZNF76, ACOT7, TDRD3, YJU2B, TRAF3, THAP6, ATP6V0C, EOLA1-DT, GNB1,
BEND7, SUPT6H, ANGPTL1, BBS4, RANGAP1, LINC00667, ZNF140, DESI1, SLC7A5, ZNF691, TMEM18, AASS, WWTR1-AS1, TTC21B, NUMA1, CACNA1H, EIF3G, SLC7A2, PBX1, LINC01376, EIF3L, PRKCZ, TCEAL1, ARL6IP1, FNBP4,
ZNF354C, CREBBP, NUB1, PGAM1, RBM5, TOB2, PRP4K, BRD3, ARF3, CCNB1IP1, SYTL4, FHL1, LRCH3, ZNF639, CARF, PSMA3-AS1, SMARCA4, LINC00240, SPEG, MAN2C1, ZNF641, PPP2CA, EIPR1, PATZ1, DEPTOR,
FHIP2A, KAT6B, KLF9, FOXO1, ZNF449, AP3M2, INO80D, DHX35, MAU2, JMY, PAXBP1, WIPF2, ZXDA, KLF16, TNS2, MAP4K3, PARP16, TTC28, LENG8-AS1, ARHGAP10, PRORSD1P, THUMPD1, BNC2, NRF1, EOLA2-DT
